Gene set: positive regulation of cell fate specification (GO:0042660)
Species: Caenorhabditis elegans
Database: WormEnrichr library GO Biological Process GeneRIF Predicted zscore
Set type: genes predicted for the term from their co-expression with genes already linked to it

Genes (200):
aakb-1, acy-1, acy-3, agr-1, alg-1, apb-1, apl-1, arrd-25, asd-2, atf-2, atgp-1, B0286.1, B0353.1, bam-2, bed-2, bicd-1, bkip-1, blmp-1, C02B10.3, C05E11.3, C09F5.1, C11E4.6, C16H3.3, C17H11.6, C32D5.7,
C33D9.6, C35E7.4, C48E7.1, cdh-9, ceh-20, ceh-34, ceh-48, ceh-6, clc-5, clc-6, clc-8, cnb-1, cutl-28, cwn-2, daf-19, ddr-2, dep-1, dgk-2, dhcr-7, dim-1, dmd-6, dmd-7, dpy-10, dsh-1, dyc-1,
eat-16, efn-2, egl-15, egl-19, egl-30, egl-44, egl-5, elt-3, ensh-1, eva-1, F10G8.8, F11D5.1, F14B8.5, F14B8.6, F16F9.1, F20D6.10, F26F12.3, F33G12.6, F38B6.6, F42C5.9, F43B10.1, F45E1.1, F52G3.1, F53A10.2, F54E4.3,
F57A8.1, F57G12.1, flcn-1, fln-2, fos-1, frm-2, frm-3, ftt-2, gei-13, gei-15, gid-2, gldi-7, his-71, hlb-1, hlh-30, hum-4, iff-2, insc-1, inx-1, inx-12, inx-13, inx-17, inx-5, jmjd-3.1, jph-1,
K09F5.6, kal-1, kin-20, kin-29, ldb-1, let-522, ltd-1, mab-31, magu-2, magu-4, marc-4, mig-10, miz-1, mtcl-1, nhr-1, nhr-100, nhr-43, nhr-91, nhx-5, nsy-4, pha-4, pmpl-1, pptr-1, pqn-18, prkl-1,
pros-1, ptb-1, ptp-1, ptp-4A2, ptr-5, R03H10.2, R06A10.4, R148.5, rcan-1, rfip-1, rga-5, rgs-1, rhgf-2, ric-3, rpl-11.2, rrc-1, rsbp-1, sdn-1, sdpn-1, sem-4, set-19, smp-1, snf-11, soc-2, somi-1,
spv-1, sup-12, sup-37, syd-2, syd-9, sym-2, T13C2.3, T13H5.1, T14B1.1, T19C3.4, T19C4.1, T28D6.4, T28F4.1, tag-278, tlp-1, tmc-2, tni-1, tnt-3, toca-1, tsp-11, tsp-20, ttbk-7, ttx-1, ttyh-1, twf-2,
twk-18, ugt-50, uig-1, unc-112, unc-115, unc-129, unc-43, unc-6, unc-62, unc-83, unc-96, unc-97, vab-3, vab-9, W03G11.4, W06H8.6, wrk-1, Y102A11A.2, Y110A2AL.4, Y44A6D.3, Y67D8C.9, zag-1, ZC449.5, ZK287.1, ztf-27
